Kinase: TRPM6 (transient receptor potential cation channel subfamily M member 6)
Species: Homo sapiens
Database: KEA3, STRING library
Content: functional partners from STRING

Associated proteins (411):
A1BG-AS1, ABCA8, ACSM3, ACTA2, ACTB, ACTG1, ADAMTS18, ADAR, ADCY3, ADORA3, AGA, AKR1B10, ALB, ALPK1, ALPK2, ALPK3, AMY2A, AMY2B, ANK1, ANK2, ANK3, ANO1, ANTXR2, ANXA1, AQP10,
AQP2, ARL15, ASIC1, ASIC2, ASPH, ATP11A, ATP12A, ATP13A4, ATP1B2, ATP2B1, ATP4A, ATRN, ATRNL1, BICRA, BSND, BTAF1, C9orf40, CA2, CAB39, CAB39L, CACNA1C, CALB1, CALHM1, CAMK1, CAMK1D,
CARNMT1, CASR, CCL15, CCNL2, CCNQ, CCS, CD2, CDH16, CDX4, CFTR, CGA, CHMP4B, CLCC1, CLCNKA, CLCNKB, CLDN15, CLDN16, CLDN19, CLDN2, CLDN7, CLDN8, CLMP, CMBL, CNGA2, CNNM1,
CNNM2, CNNM3, CNNM4, COIL, CRYAA, CRYBB1, CSMD1, DAPK3, DCDC1, DDX3X, DEFB108B, DGKI, DOLPP1, DTWD1, EEF2, EEF2K, EGF, EGFR, ENTHD1, EPHA2, EPHA3, EREG, EVC2, FAM111A, FEZF2,
FIGN, FOS, FREM2, FTSJ1, FXYD2, FYCO1, FYTTD1, GAA, GAK, GAPDH, GATA3, GCA, GCK, GCM2, GDF5, GGCX, GIN1, GJA8, GLIS2, GNA11, GNA14, GNA15, GNAQ, GNAT1, GNAT2,
GNAT3, GPNMB, GRID2, GSTZ1, H3-7, HDAC4, HDAC5, HDAC8, HECTD3, HIBADH, HMGA1, HMSD, HNRNPD, HNRNPDL, HNRNPF, HRAS, HSPA12A, HSPA12B, HSPA4, HTR3A, HTR3B, HVCN1, IGFBP3, IL2, INPP4B,
INS, ITPKB, ITPR1, ITPR2, ITPR3, JHY, KALRN, KAT2A, KAT2B, KCNA1, KCNA2, KCNA3, KCNA4, KCNA5, KCNAB2, KCNC1, KCNH1, KCNH2, KCNJ1, KCNJ10, KCNJ16, KCNK18, KCNK2, KCNK3, KCNK9,
KCNMA1, KCNN2, KCNN4, KCNQ1, KCNQ2, KCNQ5, KIT, KL, KNG1, LBX1, LGALS3, LGI1, LIPE, LOC102724560, MAGT1, MAP2K4, MAP2K7, MAP3K14, MAPKAP1, MBP, MCHR1, MCOLN1, MCOLN2, MCOLN3, MCPH1,
MCU, MECOM, MGAM, MMGT1, MPPED2, MRGPRG, MRS2, MSRA, MSRB1, MSX1, MTMR6, MTOR, MUC7, MYCN, MYH10, MYH11, MYH14, MYH2, MYH6, MYH7, MYH7B, MYH9, MYLK, MYO1A, MYO1B,
NEK3, NGF, NIPA1, NIPA2, NIPAL1, NKX6-1, NKX6-2, NMRK1, NPHS1, NPHS2, NPR2, NRAS, NUDT9, ORAI1, ORAI2, ORAI3, OSR1, OSTF1, OXSR1, P2RX1, P2RX2, P2RX3, P2RX4, P2RX5, P2RX6,
PANX1, PANX3, PAX8, PCBD1, PDGFRB, PDS5A, PEX7, PFDN2, PHB2, PHGDH, PHPT1, PHTF2, PIEZO1, PIEZO2, PIK3CA, PIK3CB, PIK3CD, PIK3CG, PIRT, PKD1, PKD1L3, PKD2, PKD2L1, PKD2L2, PKDREJ,
PLCB1, PLCG2, PLD2, POTEE, POTEF, POTEI, POTEJ, PPARG, PPIH, PPM1G, PPP1R14B, PRKAA2, PRKAR2A, PRKAR2B, PRSS53, PTH, PVALB, RACK1, RBM25, REN, RGS17, RGS19, RHOA, RNF25, RNPEP,
RORB, RPS6KA3, RPS6KB1, RPS6KB2, RRM1, RUNX2, RYR2, RYR3, S100G, SARDH, SCD, SCD5, SCN11A, SCN4B, SCNN1A, SCNN1B, SCNN1G, SEC31A, SELENOV, SGK1, SGK2, SGK3, SHPRH, SHROOM2, SHROOM3,
SLC12A1, SLC12A3, SLC20A1, SLC20A2, SLC25A15, SLC25A37, SLC26A3, SLC30A8, SLC39A4, SLC41A1, SLC41A2, SLC41A3, SLC4A3, SLC4A4, SLC8A1, SLC9A2, SLC9A3, SLFN14, SLURP1, SMARCAD1, SNAI2, SNAPIN, SP3, SPATA31A3, SPINK4,
SRC, SRSF7, STC1, STIM1, STIM2, STK31, STK39, TBCE, TET3, TFRC, THADA, TMC2, TMC3, TMEM109, TMEM114, TMEM229B, TP53INP2, TPI1, TRMT6, TRPA1, TRPC1, TRPC3, TRPC4, TRPC5, TRPC6,
TRPM2, TRPM4, TRPM5, TRPM7, TRPM8, TRPV1, TRPV2, TRPV3, TRPV4, TRPV5, TRPV6, TSHB, TTC21A, TTC28, TTLL4, TUSC3, TXN, TYR, UBQLN1, UGT8, UNC80, VKORC1L1, VMP1, VPS11, VPS25,
VWF, WDTC1, WFS1, WNK1, WNK3, WNK4, XK, ZC3HC1, ZDHHC17, ZFYVE26, ZNF451
